# ABalapppp

Organism: Caenorhabditis elegans
Source: WormBase anatomy annotations

embryonic cell

Genes expressed here (4):
- egl-18 (Putative transcription factor egl-18): WBPaper00004833
- elt-6 (Transcription factor elt-6): WBPaper00040986; WBPaper00004833
- hcp-3 (Histone H3-like centromeric protein hcp-3): uncertain, WBPaper00005281
- hlh-2 (Helix-loop-helix protein hlh-2): WBPaper00002826

Genes expressed here: WBPaper00040986 (20):
C25D7.10 eef-1A.1 R144.3 die-1 nfyb-1 hlh-16 cnd-1 T22C8.3 dpl-1 pbrm-1 myrf-2 dhhc-10 swsn-7 sma-9 egl-27 ceh-43 moe-3 sup-37 elt-1 saeg-2

Identifier: WBbt:0005923
Parent terms: is a embryonic cell
